Compounds and their targets, Probes & Drugs
Organism: Homo sapiens

PD168184: EGFR (covalent; biochemical pActivity 7.37); ERBB2 (cellular pActivity 7.37)
PD136693: EGFR (covalent; biochemical pActivity 7.38)
PD135031: EGFR (covalent; biochemical pActivity 7.38; cellular pActivity 6.58); ERBB2 (covalent; biochemical pActivity 6.74; cellular pActivity 6.74)
PD135033: EGFR (covalent; biochemical pActivity 7.38; cellular pActivity 7.06); ERBB2 (covalent)
PD235247: EGFR (covalent; biochemical pActivity 7.38; cellular pActivity 7.38)
PD136672: EGFR (covalent; biochemical pActivity 7.39)
PD137165: EGFR (covalent; biochemical pActivity 7.4)
PD136526: EGFR (covalent; biochemical pActivity 7.41)
PD137024: EGFR (covalent; biochemical pActivity 7.42; cellular pActivity 5.73)
PD235246: EGFR (covalent; biochemical pActivity 7.42; cellular pActivity 7.42)
PD136935: EGFR (covalent; biochemical pActivity 7.43)
PD137468: EGFR (covalent; biochemical pActivity 7.43)
PD138802: EGFR (covalent; biochemical pActivity 7.43; cellular pActivity 6.82)
PD136701: EGFR (covalent; biochemical pActivity 7.45)
PD135711: EGFR (covalent; biochemical pActivity 7.45; cellular pActivity 5.98)
PD235252: EGFR (covalent; biochemical pActivity 7.45; cellular pActivity 7.45)
PD235248: EGFR (covalent; biochemical pActivity 7.46; cellular pActivity 7.46)
PD137547: EGFR (covalent; biochemical pActivity 7.47)
PD137026: EGFR (covalent; biochemical pActivity 7.48; cellular pActivity 5.68)
PD136905: EGFR (covalent; biochemical pActivity 7.49)
GSK192082A: EGFR (covalent; biochemical pActivity 7.49); ERBB2 (biochemical pActivity 7.37)
PD081009: EGFR (covalent; biochemical pActivity 7.49); ERBB2 (covalent; biochemical pActivity 6.0)
(3S,4S)-PF-06459988: EGFR (covalent; biochemical pActivity 7.49; cellular pActivity 6.92)
PD137190: EGFR (covalent; biochemical pActivity 7.49; cellular pActivity 6.98)
PD235241: EGFR (covalent; biochemical pActivity 7.4; cellular pActivity 7.4)
PD136090: EGFR (covalent; biochemical pActivity 7.4; cellular pActivity 7.96)
PD136097: EGFR (covalent; biochemical pActivity 7.51)
PD136028: EGFR (covalent; biochemical pActivity 7.51); ERBB2 (covalent; biochemical pActivity 7.6)
PD136107: EGFR (covalent; biochemical pActivity 7.52)
PD137027: EGFR (covalent; biochemical pActivity 7.52; cellular pActivity 6.31)
PD136689: EGFR (covalent; biochemical pActivity 7.54)
PD168221: EGFR (covalent; biochemical pActivity 7.54); ERBB2 (cellular pActivity 7.54)
PD136748: EGFR (covalent; biochemical pActivity 7.54); ERBB2 (covalent; biochemical pActivity 8.33)
PD139294: EGFR (covalent; biochemical pActivity 7.54; cellular pActivity 7.54)
PD137187: EGFR (covalent; biochemical pActivity 7.54; cellular pActivity 7.54); ERBB3 (cellular pActivity 7.44)
PD136099: EGFR (covalent; biochemical pActivity 7.55)
PD138661: EGFR (covalent; biochemical pActivity 7.55)
GSK182497A: EGFR (covalent; biochemical pActivity 7.55); ERBB2 (biochemical pActivity 7.17); CAMKK2 (inhibitor; biochemical pActivity 5.7)
PD136525: EGFR (covalent; biochemical pActivity 7.56)
PD136863: EGFR (covalent; biochemical pActivity 7.57)
